ALG9-congenital disorder of glycosylation
Homo sapiens, GenCC gene-disease validity submissions

Identifier: MONDO:0012117

Genes (1):
- ALG9 (ALG9 alpha-1,2-mannosyltransferase): limited (autosomal recessive, Ambry Genetics); moderate (autosomal recessive, Ambry Genetics); strong (autosomal recessive, Labcorp Genetics (formerly Invitae)) PMID:15148656 PMID:15945070; supportive (autosomal recessive, Orphanet) PMID:20301507; 2 more
